Organism: Homo sapiens
Source: Alliance of Genome Resources disease annotations
Evidence codes: IAGP association of genotype and phenotype

Associated genes (1):
- ALG6 (ALG6 alpha-1,3-glucosyltransferase): implicated, IAGP

Disease: congenital disorder of glycosylation Ic
A congenital disorder of glycosylation I that is characterized by psychomotor retardation with delayed walking and speech, hypotonia, seizures, and sometimes protein-losing enteropathy and has material basis in homozygous or compound heterozygous mutation in the ALG6 gene on chromosome 1p31.
Identifier: DOID:0080555
Synonyms: ALG6-CONGENITAL DISORDER OF GLYCOSYLATION 1C; ALG6-RELATED CONDITION; carbohydrate-deficient glycoprotein syndrome type I, with deficient glycosylation of dolichol-linked oligosaccharide; carbohydrate-deficient glycoprotein syndrome type V; CDG1C; CDG Ic
Parent terms: is a congenital disorder of glycosylation type I; is a autosomal recessive disease
